Compound: CGS-12066B
Species: Homo sapiens
Database: DSigDB
Evidence: ChEMBL activity

Targets (3):
- CYP1A2 (cytochrome P450 family 1 subfamily A member 2): AC50 199.53 nM; AC50 39.81 nM
- CYP2C19 (cytochrome P450 family 2 subfamily C member 19): AC50 12589.2 nM; Potency 12589.3 nM
- EHMT2 (euchromatic histone lysine methyltransferase 2): Potency 23778.1 nM
